Organism: Homo sapiens
Source: Harmonizome dataset GeneRIF Biological Term Annotations
Set type: biological term
Association: gene-biological term associations from literature-supported statements describing functions of genes
Measurement: association by literature curation

Genes (49):
DRD1, TG, TNFSF14, IL21, TNF, MBL2, AKT1, CALCA, ALOX12, PRKN, NEFM, S100B, IGF1, HTR2A, PRL, ACE, CLU, CES1, ABCB1, MTHFR, ITLN1, DISC1, ACSL4, DRD4, LCN2,
COMT, SLC6A4, MTTP, WFS1, ITGA2B, APOE, RGS2, CYP2D6, DRD2, CTLA4, NPPA, NPPB, TPH2, TAS2R38, AGT, SLC6A3, BDNF, SP1, GCK, FKBP5, HTR1A, PTGS2, GSTT1, IL2

Set: medication
